GTF3A
Homo sapiens, Harmonizome dataset Pathway Commons Protein-Protein Interactions

general transcription factor IIIA. The product of this gene is a zinc finger protein with nine Cis[2]-His[2] zinc finger domains. It functions as an RNA polymerase III transcription factor to induce transcription of the 5S rRNA genes. The protein binds to a 50 bp internal promoter in the 5S genes called the internal control region (ICR), and nucleates formation of a stable preinitiation complex. This complex recruits the TFIIIC and TFIIIB transcription factors and RNA polymerase III to form the complete transcription complex. The protein is thought to be translated using a non-AUG translation initiation site in mammals based on sequence analysis, protein homology, and the size of the purified protein. [provided by RefSeq, Jul 2008] (NCBI Entrez Gene Database, 2971)

Link: http://www.ncbi.nlm.nih.gov/gene/2971
Set type: interacting protein
Association: protein-protein associations from low-throughput or high-throughput protein-protein interaction data
Measurement: association by data aggregation

Genes (13):
CXCR2 CHMP5 SCYL2 GTF3C2 BRF1 FYN NRF1 GTF3C1 RALBP1 ABL1 OPTN PRLR EPN1
